Organism: Homo sapiens
Source: ChEA3 tissue library, lung
Content: genes co-expressed with the factor in samples of this tissue

Co-expressed genes (300):
ERVW-1, FAM228B, ATP9B, NOPCHAP1, ZNF471, FRK, CFAP69, CLN5, FAM241A, MTRFR, INTU, OPHN1, CCDC125, ZSCAN30, FBXO15, KPNA5, FSIP2, KIAA1328, MIPOL1, ODF2L, SULT1B1, TMEM212, WDPCP, SPTLC3, CCDC144A,
NEDD4, TMEM45A, ADAM32, CCDC169, CYP46A1, ASB3, UNC80, ZC3H11D, PCDHA4, MYORG, CYB5R4, MYLK3, CCDC122, HTN1, AL023806.1, TBC1D32, BLOC1S6, C4BPB, ACOT11, APOL4, ADAMTSL3, FTO, ABCC9, ZNF37BP, B4GALNT2,
CYSLTR1, POTEC, GADL1, NXNL2, STK33, TMEM182, SHPRH, RDH16, ALG11, PARP15, RASEF, TCTN1, WTIP, LCLAT1, AP002962.1, ZNF519, ORC4, TBC1D8B, KCNB1, ACSM2A, RPAP2, DDHD1, ZNF670-ZNF695, SPATA6L, CECR7,
PGM5P2, PPIP5K2, FGF13, CYB5R5, CAPS2, L2HGDH, CFAP54, MAB21L3, RP11-536C10.3, SRD5A1, IGFL4, EYS, MORC4, STK3, EPPIN, PGBD2, HELB, DPY19L2P2, FAM47E, LDHAL6CP, EFCAB3, ATP10B, ZNF562, INO80C, CYP3A5,
RP11-153M7.3, SHC4, RP11-308D16.2, CCDC30, LINC02898, ZNF445, C2CD3, HTRA4, ZNF780A, GLIPR1L2, GSG1, ZNF493, RP1-76C18.1, SLC35E3, AKR1B15, SLC22A25, SFT2D2, TIGD1, RPS6KA5, REV3L, RP11-749H20.3, MED9, EFCAB6, TEX9, HERC2P5,
HERC2P8, RP11-10O17.1, BBS5, REXO1L1P, LRRTM4, C4orf36, ANKRD20A3P, CHP2, RP11-9J18.1, AC008072.1, USP33, CCDC144BP, CES3, RP11-47I22.4, SHISA9, DYNAP, ASTN2, TTC34, CCDC90B, KLHL33, TECRL, UTS2B, GNRHR2, FAM221A, NEGR1,
CRYBB2P1, C15orf40, TCAF2, ANKRD20A8P, XKR9, ABCA9, MGAT4C, OR4A14P, SLCO1A2, HTN3, SCART1, ZNF280D, DNM1P51, ZNF480, CT476828.20, ATXN3, MCF2L2, SZT2, PEAK1, METTL21A, SLC38A9, TEX35, RP11-307A17.2, PACRGL, EPB41L4A,
PUS7L, RGMA, RP11-526A4.1, CACNB4, TBCK, SPINK9, COL28A1, SPP2, GK5, RP11-74M13.4, RP11-402K9.1, ASPA, CT476828.21, CT476828.5, REDIC1, TOGARAM2, DELEC1, SKINT1L, UGT8, MROH7, UGGT2, RP11-192H23.4, KATNAL2, PATE4, STARD8,
AC009299.4, TTC7B, DUX4L19, GYG2P1, TPH2, SCD5, RP11-484L7.2, ALPK1, ROCK1P1, ZNF429, ADH4, DNTTIP2, DNAJC10, AGO3, RP5-1000K24.2, FGGY, RAD51D, FOXD4L5, PDE12, FERRY3, PCSK5, KCNE4, FER, KLF8, NIBAN3,
ANKLE1, AC008132.13, AC008565.1, DUX4L26, CTD-2554C21.2, RP11-432M8.5, MTO1, SERPINA10, ZKSCAN3, RP1L1, TBC1D29P, HLA-L, GOLGA8F, KIR3DX1, ZNF788P, GTF2IP13, ABHD12B, SOD2, KCNV1, ZNF793, SLC14A2, HLA-DQA1, CFAP92, AC073333.1, FAM120C,
BCAS3, USP17L11, KCNC4, RP5-1063M23.3, USH2A, GSTM2, HERC2P4, CDC27P1, PKD1L2, ZNF621, OPRM1, KIAA2012, PDE6A, ZNF224, DNAH8, OR11A1, ACSM2B, ZDHHC15, REL, PDZD9, HHLA1, THUMPD1, ANKRD36BP2, NADSYN1, FAM153B,
ZNF705G, SMAD2, ZNF124, C12orf60, MTCO1P1, RGSL1, ZNF506, GALR1, MPV17L, GRIN2B, ASB4, ZNF675, ACSF3, SSBP2, NAV3, RP11-646I6.3, RILPL1, NME7, RILPL2, USP6, ACADSB, AL136097.1, GOLGA8J, CCDC148, SLC2A5

Transcription factor: NFX1 (nuclear transcription factor, X-box binding 1)
